pulmonary emphysema
Homo sapiens, DISEASES (Jensen lab), experiments channel; confidence from 1 to 5

A chronic obstructive pulmonary disease that is characterized by permanent enlargement of air spaces distal to the terminal bronchioles and the destruction of the alveolar walls.

Identifier: DOID:9675
Synonyms: Centriacinar Emphysema; centriacinar emphysemas; Centrilobular Emphysema; centrilobular emphysemas; Focal Emphysema; focal emphysemas
Parent terms: is a chronic obstructive pulmonary disease; is a Emphysema

Genes annotated directly: confidence 1, TIGA (16):
- ZNF791 (zinc finger protein 791)
- DHX15 (DEAH-box helicase 15)
- TNPO2 (transportin 2)
- GET3 (guided entry of tail-anchored proteins factor 3, ATPase)
- DHPS (deoxyhypusine synthase)
- MAN2B1 (mannosidase alpha class 2B member 1)
- TRIR (telomerase RNA component interacting RNase)
- ZNF490 (zinc finger protein 490)
- GNG14 (G protein subunit gamma 14)
- ZNF564 (zinc finger protein 564)
- SEC14L1 (SEC14 like lipid binding 1)
- FBXW9 (F-box and WD repeat domain containing 9)
- PPARGC1A (PPARG coactivator 1 alpha)
- WDR83 (WD repeat domain 83)
- WDR83OS (WD repeat domain 83 opposite strand)
- MGAT5B (alpha-1,6-mannosylglycoprotein 6-beta-N-acetylglucosaminyltransferase B)
